# collagen metabolic process (GO:0032963)

Organism: Drosophila melanogaster
Source: FlyEnrichr library GO Biological Process GeneRIF Predicted zscore
Set type: genes predicted for the term from their co-expression with genes already linked to it

Genes (90):
- Chc (Clathrin heavy chain)
- Inx2 (Innexin 2)
- Gli (Gliotactin)
- Dg (Dystroglycan)
- zip (zipper)
- kel (kelch)
- kkv (krotzkopf verkehrt)
- ihog (interference hedgehog)
- Cip4 (Cdc42-interacting protein 4)
- Src42A (Src oncogene at 42A)
- TM9SF2 (Transmembrane 9 superfamily protein member 2)
- Psi (P-element somatic inhibitor)
- hh (hedgehog)
- fng (fringe)
- 18w (18 wheeler)
- wgn (wengen)
- su(f) (suppressor of forked)
- Rac2 (Rac2)
- Cad99C (Cadherin 99C)
- PlexB (Plexin B)
- sas (stranded at second)
- N (Notch)
- rols (rolling pebbles)
- wnd (wallenda)
- ed (echinoid)
- et (eye transformer)
- fra (frazzled)
- LanB2 (Laminin B2)
- tkv (thickveins)
- DCP2 (Decapping protein 2)
- Inx3 (Innexin 3)
- Cirl (Calcium-independent receptor for alpha-latrotoxin)
- unc-5 (unc-5)
- fz2 (frizzled 2)
- vn (vein)
- ogre (optic ganglion reduced)
- emc (extra macrochaetae)
- Egfr (Epidermal growth factor receptor)
- pk (prickle)
- ft (fat)
- EcR (Ecdysone receptor)
- ptc (patched)
- tefu (telomere fusion)
- robo2 (roundabout 2)
- sano (serrano)
- rgn (regeneration)
- bowl (brother of odd with entrails limited)
- sinu (sinuous)
- gbb (glass bottom boat)
- drpr (draper)
- beta-Spec (beta Spectrin)
- Nrg (Neuroglian)
- uif (uninflatable)
- Kdm2 (Lysine demethylase 2)
- Fas3 (Fasciclin 3)
- pain (painless)
- kon (kon-tiki)
- mys (myospheroid)
- klar (klarsicht)
- sd (scalloped)
- ci (cubitus interruptus)
- Nrx-IV (Neurexin IV)
- tara (taranis)
- AdamTS-A (ADAM metallopeptidase with thrombospondin type 1 motif A)
- mew (multiple edematous wings)
- mbc (myoblast city)
- Ptp10D (Protein tyrosine phosphatase 10D)
- LanB1 (LanB1)
- fj (four-jointed)
- mib1 (mind bomb 1)
- mth (methuselah)
- htl (heartless)
- Wnt5 (Wnt oncogene analog 5)
- ec (echinus)
- ds (dachsous)
- Tollo (tollo)
- kug (kugelei)
- Ser (Serrate)
- wg (wingless)
- mthl5 (methuselah-like 5)
- brk (brinker)
- pon (partner of numb)
- vari (varicose)
- shg (shotgun)
- mirr (mirror)
- alpha-Spec (alpha Spectrin)
- Act5C (Actin 5C)
- Ten-m (Tenascin major)
- CtBP (C-terminal Binding Protein)
- rhea (rhea)
